intertectal commissure
Danio rerio, Alliance of Genome Resources curated wild-type expression

CNS white matter (commissure) that runs between the optic tectal hemispheres.

Identifier: ZFA:0000684
Parent terms: is a white matter; part of optic tectum
Aspect: zebrafish anatomy

Genes expressed here (3):
- mir219.1: (Adult, RNA in situ) PMID:17711588
- mpz (myelin protein zero): (Adult, immunohistochemistry) PMID:21452240
- strn3 (striatin, calmodulin binding protein 3): (Larval:Protruding-mouth, RNA in situ) PMID:35737712
